Organism: Mus musculus
Source: MSigDB 2026.2.Mm, GO molecular function

Members (254):
Aen, Alkbh1, Alkbh2, Alkbh3, Alkbh4, Ankle1, Anxa1, Apex1, Apex2, Aplf, Arid1a, Arid2, Ascc3, Aste1, Atad5, Atrx, Bivm, Blm, Bptf, Brip1, Btaf1, Cdk7, Cecr2, Chd1, Chd1l,
Chd2, Chd3, Chd4, Chd5, Chd6, Chd7, Chd8, Chrna4, Chtf18, Chtf8, Daxx, Dclre1a, Dclre1b, Dclre1c, Ddx1, Ddx11, Ddx3x, Dffb, Dhx30, Dhx36, Dhx9, Dicer1, Dkc1, Dmc1, Dna2,
Dnase1, Dnase1l1, Dnase1l2, Dnase1l3, Dnase2a, Dnase2b, Dnmt1, Dnmt3a, Dnmt3b, Dntt, Dscc1, Eme1, Eme2, Endog, Endov, Ercc1, Ercc2, Ercc3, Ercc4, Ercc5, Ercc6, Ercc6l, Exd2, Exo1, Exo5,
Exog, Fan1, Fancm, Fbh1, Fen1, Fto, G3bp1, Gen1, Helb, Hells, Helq, Hfm1, Hltf, Hmga1, Hmga2, Hnrnpa1, Ighmbp2, Ino80, Isg20, Lig1, Lig3, Lig4, Mau2, Mbd4, Mcm2,
Mcm3, Mcm4, Mcm5, Mcm6, Mcm7, Mcm8, Mcm9, Meiob, Mettl4, Mgme1, Mlh1, Mlh3, Morc2a, Morc2b, Mpg, Mre11a, Msh2, Msh3, Msh4, Msh5, Msh6, Mus81, Mutyh, Myd88, N4bp2,
N6amt1, Nav2, Neil1, Neil2, Neil3, Nipbl, Nme1, Nme5, Nme7, Nme8, Npm2, Nthl1, Ogg1, Pcna, Pds5a, Pds5b, Pgbd5, Pif1, Pld3, Pld4, Pms1, Pms2, Pola1, Pola2, Polb,
Pold1, Pold3, Pold4, Pole, Polg, Polg2, Polh, Poli, Polk, Poll, Polm, Poln, Polq, Primpol, Ptbp1, Ptges3, Rad17, Rad50, Rad51, Rad51b, Rad51c, Rad51d, Rad54b, Rad54l, Rad54l2,
Rad9a, Rag1, Rbbp4, Rbbp8, Recql, Recql4, Recql5, Rev1, Rev3l, Rexo2, Rfc1, Rfc2, Rfc3, Rfc4, Rfc5, Rps3, Rsf1, Rtel1, Ruvbl1, Ruvbl2, Setmar, Setx, Slx1b, Smarca1, Smarca2,
Smarca4, Smarca5, Smarcad1, Smarcal1, Smarcb1, Smarcc1, Smarcc2, Smarcd1, Smarcd2, Smarcd3, Smarce1, Smug1, Snd1, Spo11, Srcap, Supv3l1, Tatdn1, Tatdn3, Tdg, Tdp1, Tdp2, Tep1, Terc, Terf1, Terf2,
Tert, Tet1, Tet2, Tet3, Top1, Top1mt, Top2a, Top2b, Top3a, Top3b, Trex1, Trex2, Trp53, Ttf2, Twnk, Uchl3, Ung, Upf1, Wapl, Wrn, Wrnip1, Xrcc1, Xrcc2, Xrcc3, Xrcc4,
Xrcc5, Xrcc6, Zgrf1, Zranb3

Set: GOMF_CATALYTIC_ACTIVITY_ACTING_ON_DNA
catalytic activity, acting on DNA
Exact source: GO:0140097
